Organism: Caenorhabditis elegans
Source: Alliance of Genome Resources curated wild-type expression

Genes expressed here (10):
- egl-26 (Egg-laying defective protein 26): (Nematoda Life Stage, in situ reporter) PMID:11784109
- pnc-1 (nicotinamidase): (Nematoda Life Stage, in situ reporter) PMID:19820182
- elt-3 (Transcription factor elt-3): (Nematoda Life Stage, immunohistochemistry) PMID:10191044
- pdf-1 (Pigment dispersing factor homolog pdf-1): (Nematoda Life Stage, in situ reporter) PMID:19686386
- grd-1 (Ground-like domain-containing protein): (Nematoda Life Stage, in situ reporter) PMID:10523520
- act-5 (Actin): (Nematoda Life Stage, in situ reporter) PMID:15872090
- ipla-1 (Intracellular phospholipase A1): (Nematoda Life Stage, immunohistochemistry) PMID:18497747
- nac-2 (Sodium-dependent high-affinity dicarboxylate transporter 2): (Nematoda Life Stage, in situ reporter) PMID:14512020
- pdf-2 (Pigment dispersing factor homolog pdf-2): (Nematoda Life Stage, in situ reporter) PMID:19686386
- ast-1 (Transcription factor ast-1): (Nematoda Life Stage, in situ reporter) PMID:16584723

Structure: rect_VL
Rectal epithelial cells, adjacent to intestino-rectal valve, have microvilli
Identifier: WBbt:0004787
Parent terms: is a rectal gland cell
